Organism: Homo sapiens
Source: DSigDB
Evidence: approved drug, ChEMBL activity

Targets (6):
- ALDH1A1 (aldehyde dehydrogenase 1 family member A1): Potency 3548.1 nM
- DRD1 (dopamine receptor D1): Potency 446.7 nM; Potency 5.2 nM
- EHMT2 (euchromatic histone lysine methyltransferase 2): Potency 14125.4 nM
- RECQL (RecQ like helicase): Potency 35481.3 nM
- RGS4 (regulator of G protein signaling 4): Potency 15003.0 nM
- VDR (vitamin D receptor): Potency 14125.4 nM

Compound: methylergonovine
